Chronic pain
Rattus norvegicus, miEAA, MNDR mature

microRNAs (45):
- rno-miR-339-3p
- rno-miR-1-3p
- rno-miR-133b-3p
- rno-miR-106b-3p
- rno-miR-187-3p
- rno-miR-3559-5p
- rno-miR-345-5p
- rno-miR-664-3p
- rno-miR-9b-3p
- rno-miR-130a-3p
- rno-miR-33-5p
- rno-miR-19a-3p
- rno-miR-193b-3p
- rno-miR-9b-5p
- rno-miR-181a-1-3p
- rno-miR-21-5p
- rno-miR-182
- rno-miR-103-3p
- rno-miR-30c-5p
- rno-miR-155-5p
- rno-miR-410-5p
- rno-miR-207
- rno-miR-341
- rno-let-7i-3p
- rno-miR-146b-5p
- rno-miR-101a-3p
- rno-miR-145-5p
- rno-miR-381-3p
- rno-miR-409a-3p
- rno-miR-203a-3p
- rno-miR-143-3p
- rno-miR-504
- rno-miR-218a-5p
- rno-miR-96-5p
- rno-miR-632
- rno-miR-325-3p
- rno-miR-411-3p
- rno-miR-191a-5p
- rno-miR-541-3p
- rno-miR-345-3p
- rno-miR-3583-5p
- rno-miR-141-3p
- rno-miR-183-5p
- rno-miR-7a-5p
- rno-miR-351-5p
